# cfa-miR-449b

Organism: Canis lupus familiaris
Source: miRDB v6.0
Method: targets predicted by MirTarget, scored from 50 to 100; a score above 80 is most likely real

Predicted targets, score 80 to 90 (17):
SRPRB, RAB33B, FLNB, CLDN1, SUPV3L1, PDE4DIP, GOLGA3, MYOF, SEC22C, RBPMS, PPL, SCN11A, LRRN4CL, MTF2, CCDC30, TAOK1, ARL4C

Predicted targets, score 90 to 100 (2):
SPINDOC UBLCP1

Transcript models since retired from RefSeq, score 80 or more (17):
- XM_014120015
- XM_014120020
- XM_014120009
- XM_005621915
- XM_005637544
- XM_014119652
- XM_005629904
- XM_005618966
- XM_014112697
- XM_014112695
- XM_014120598
- XM_014120600
- XM_005621914
- XM_014112696
- XM_014109193
- XM_014121203
- XM_014119651
